developmental and epileptic encephalopathy 49
Homo sapiens, Rat Genome Database disease ontology annotations

A developmental and epileptic encephalopathy characterized by neonatal onset of seizures, global developmental delay with intellectual disability and lack of speech, hypotonia, spasticity, and coarse facial features that has material basis in homozygous or compound heterozygous mutation in the DENND5A gene on chromosome 11p15.

Identifier: DOID:0080441
Synonyms: DEE49; DENND5A-RELATED CONDITION; early infantile epileptic encephalopathy 49; EIEE49
Parent terms: is a early infantile epileptic encephalopathy; is a autosomal recessive disease; is a developmental and epileptic encephalopathy
Evidence codes: IAGP association of genotype and phenotype

Genes annotated directly (1):
- DENND5A (DENN domain containing 5A): IAGP from ClinVar; IAGP from OMIM; IAGP from ClinVar PMID:16199547; 3 more
